Organism: Homo sapiens
Source: PathWhiz, Enrichment Map gene sets

Genes (24):
CYP2C19, CYP2C8, CYP2C9, CYP3A4, DNAJB11, ERP29, HSP90B1, HSPA5, HYOU1, PDIA2, PDIA4, PDIA6, PPIB, PTGS1, PTGS2, SDF2L1, SLC22A6, SLC22A8, UGT1A1, UGT1A10, UGT1A3, UGT1A9, UGT2B4, UGT2B7

Pathway: Ibuprofen Metabolism Pathway
Identifier: PW000566
